KCNK10 (Homo sapiens): relations recorded in MSigDB transcription factor motif sets

KCNK10 has its expression controlled by AR; FOXJ2; FOXO4; HNF4A; JUN; LEF1; MAZ; MEIS1; MIF; NR2F2; NR3C1; PAX2; PAX4; PGR; PITX2; POU3F2; SP1; SREBF1; STAT4; TCF3; ZIC1.